Transcription factor: ZFP69B (ZFP69 zinc finger protein B)
Species: Homo sapiens
Database: ChEA3 tissue library, ovary
Content: genes co-expressed with the factor in samples of this tissue

Co-expressed genes (300):
HNRNPCP1, DBF4P1, RP11-671E7.1, CEACAMP6, KRTAP21-4P, RP11-184I16.3, RP11-249L12.1, MTCO3P31, GLUD1P3, RP11-986E7.2, LRRC34P1, STARP1, PRSS41, IMMTP1, CTA-963H5.5, RP11-409K15.1, AK2P2, SYNDIG1L, ELL2P1, RP1-224A6.8, RPL23AP74, H3C9P, CCDC42, CRYZP1, RP11-420K14.6,
RP11-106E7.1, MESTP3, VPS26BP1, AC006195.2, UPF3AP2, CCDC28A, RPEP3, ATP6AP1L, RP11-622C24.1, LIPT1P1, C3orf85, IMP3P2, GSTM3P2, RP11-62C3.8, GAPDHP15, RPL31P60, TXLNB, RP1-168P16.3, PTP4A2, CISH, HLA-J, BRI3BPP1, RPL7P52, SESN1, LIPE,
VDAC1P1, RPS27P25, PTTG3P, WHAMMP2, ALDH7A1P1, RP11-325P15.2, RP11-311D14.1, ACKR2, AC005033.6, RPL7P49, RP11-524L6.2, ENTR1P2, GPR149, EIF4BP6, RP11-578F21.4, OR2L1P, RP11-556O9.4, MPRIPP1, GZF1, RS1, CTD-3105H18.14, HSP90AA4P, CDK3, EIF4BP3, RP11-155G15.3,
RP11-8H2.1, RP11-62E14.2, AC018638.1, ZNF732, KCTD16, FTMT, TRGV2, AKAP3, PROB1, OR5P3, NPM1P30, ZC3H10, POLI, SRP72P2, RP13-644M16.1, LRRC37A6P, ZIC3, RP1-274L7.4, RP11-440J4.2, THUMPD1P1, SPATA32, RP11-126O22.9, PPP4R1L, PDZPH1P, RP11-606M12.1,
RPL4P6, MTCO1P28, LL0XNC01-221F2.2, GRK7, YBX1P2, KRT18P60, RP11-454P7.3, RBBP4P2, GUCA1A, BNIP3P39, ADAD2, RP3-468K18.7, AC007256.5, EEF1A1P25, ZNF286B, RP11-1415C14.4, XKRX, CD226, RPL23AP7, SREK1, RP11-640M9.4, NKAIN3, AC002429.5, RP3-423B22.5, TMEM14DP,
CTD-2033D24.2, RP11-244F12.1, PRDX2P3, RP11-1319K7.1, RP11-195E2.2, RP11-77K12.5, CTD-2514C3.1, AC004158.1, AC002069.5, AL590235.1, SPINK4, TBL1Y, KIAA1614, ST20-MTHFS, FRG1BP, NDUFAF7, ASB14, HNRNPA1P72, LDHAL6FP, USP42, RUSC1, RP11-483E23.2, RPS10P14, MTND1P10, PTGES3L,
RP11-402J7.2, MILR1, TRAV13-2, LSM14A, RP11-101E3.5, FBXL13, AL023875.1, CYP2F1, BDP1P, BLACE, CRACD, AC109829.2, CGREF1, RP11-467H10.1, ZNF155, MARCHF8, CTAGE7P, GNRH1, GATC, LHFPL4, IFT70A, ZNF442, RP11-436M15.1, MTRF1LP2, RP13-104F24.1,
FSD1L, ZNF774, DENND10P1, NR2E3, RP11-134E15.2, TIMM23B, PLPP4, RP11-753G20.2, EXOSC1, RP11-142C4.5, RP11-313M3.1, USP36, AC017081.1, AC017081.3, RP11-391L3.5, ORC1, STAT6, MARK2P4, HTR3B, AC243945.1, RP11-697N18.3, PPIAP13, RP4-635E18.9, NT5C3AP1, RP11-6L6.2,
SAPCD1, HTATSF1P1, RP11-369K16.1, SERBP1P6, ARL15, PPFIA4, BCORP1, HYCC1, RP11-815J4.6, KRT18P32, FKRP, SLC22A25, TMC2, RASSF6, EEF1AKMT2, TRIM24, NUP214, CHMP4BP1, PMS2P2, CMC2, CACYBPP2, AC108925.1, CTD-2006C1.10, TTC6, TSPAN17,
DNAI1, GATAD2B, RP11-577H5.1, GNAQP1, COLGALT2, CRYZ, KCNRG, RRN3P3, CD101, RP11-1264N5.1, ZNF75D, ANKRD26P1, AC006042.8, PES1, NDST4, ZNF610, CALM2P3, CCL14, AL136097.1, ZSCAN5C, ZSCAN5DP, TOMM34, TPTEP1, RP11-136C24.3, AC159540.14,
MAP2K4P1, PTPRB, RP11-763B22.3, CCIN, ZNF875, CREG2, PCDHGC5, EGF, RPS11P6, TRIM6, TRPM8, SMARCB1, PSMD11, PCYT1B, ACTR3B, VAPB, UPF3A, LLNLF-187D8.1, ZNF19, FANK1, RP11-526A4.1, EAF1, AC136616.2, CACNA1E, RP11-177C12.4,
RNF183, AC016142.1, AC104981.1, AL133335.1, PPIG, RP11-277P12.6, RP11-718B12.1, ARHGEF10, PDCD7, RWDD4P2, NDUFAF1, ZNF521, DPRX, WWP1, PGLS, PARM1, FHIT, AC066615.1, NTAN1P2, ASTN1, PAK5, SHROOM3, ZNF45, GAPDHP55, NUP98
